Organism: Homo sapiens
Source: Enrichr library Rummagene signatures
Set type: gene sets mined from supplementary tables of open-access papers
Resource: https://rummagene.com/

Labelled up (274):
AADAC, ABHD5, ABLIM1, ACAT2, ACTL10, ADARB1, ADGRF1, ADM, ADSL, ALDOC, AMIGO2, AMN, ANTXR1, APOC1, AQP3, ARHGDIG, ARNT2, ATP11B, ATP13A2, ATP2A2, ATP6V0A4, ATRN, ATXN10, BDNF, CASP1,
CBX6, CDK14, CEBPD, CELSR1, CELSR2, CEMIP2, CENPM, CHAC1, CHST15, CHST3, CHST4, CLASP2, CLCN4, CPD, CPT1A, CSPG5, CUL4B, CXADR, CYP1B1, CYP26A1, CYP26B1, DDIT4, DDR2, DENND4A, DHRS11,
DIO2, DKK3, DNAJB12, DNAJB4, DNAJB6, DNAJC6, DOLK, DPM3, EEF1A2, EFEMP1, ELMO2, ENG, ENO2, EPAS1, EPB41L3, EPGN, EXOG, FADS3, FAP, FBLN1, FCMR, FDXACB1, FECH, FOSB, FOXRED2,
FZD4, GANAB, GDF15, GJA5, GOLGA1, GOLIM4, GRAMD2B, GSDMC, H2AC4, H2AC8, H2AJ, H2BC11, H2BC5, HABP4, HAS3, HEG1, HEXIM2, HK2, HMGCS1, HTR2C, ID1, IFIT1, IFIT1B, IFIT2, IFIT3,
IL11, IL7R, IQSEC1, IRF9, ISG15, ITPR1, JUP, KCNQ4, KLHL31, KLRG2, KRT10, KRT13, LAMA4, LCA5L, LENG9, LIMCH1, LIPA, LPAR1, LRRC37A, LRRC37A2, LRRC37A3, LRRC37B, MARVELD1, MATN2, MEGF9,
MEX3D, MFAP5, MICALL1, MIF, MINDY2, MISP, MMP10, MMP7, MOK, MPZL2, MRPS30, MSMO1, MT1X, MT2A, MTCL1, MX1, MX2, MYL9, NCBP2AS2, NCOA3, NEDD4, NEDD9, NME3, NMNAT2, NNMT,
NOL3, NOLC1, NR3C1, NR4A2, NRG2, NUP210, OAS1, OAS3, OGFR, OGG1, OSER1, OVOL2, P2RX2, PADI4, PARD6B, PCDH7, PCNX3, PCSK5, PDE4B, PDE7B, PINLYP, PIR, PITPNC1, PKDCC, PLAC1,
PLPP3, PMP22, PNMA2, PPAN, PPAN-P2RY11, PPFIA1, PPIF, PPME1, PPP2R5B, PRKCE, PRLR, PRR16, PRRT1, PRSS23, PRSS27, PTGDS, PTGS2, PTPRE, PTPRM, PXDN, QKI, RAB22A, RAB8B, RASD1, RASGRF1,
RBKS, REEP1, RETREG1, RHOV, RIMS3, RNASET2, RNF222, RPS6KA2, S100A9, SAPCD1, SC5D, SDC2, SDC3, SEL1L3, SERINC3, SFXN3, SGPL1, SHFL, SHLD2, SIDT2, SIVA1, SLC29A3, SLC2A14, SLC2A3, SLC2A6,
SLC2A8, SLC30A2, SLC35C1, SLC36A1, SLC46A3, SLPI, SNX1, SPAG8, SPINK6, SQLE, SREBF2, SS18L1, ST13, ST13P4, ST13P5, STC1, SYNPO, TBC1D12, TBL1X, TBL1Y, TCF7L1, TCF7L2, TENM3, TERT, TFAP2C,
TFAP4, TGFB2, THBS1, TIGAR, TM4SF1, TMEM102, TMEM186, TNFSF15, TPM1, TPM4, TTC38, TTPAL, TUBB6, TXNRD2, UQCC3, USP18, USP41P, VLDLR, WNT5A, ZC2HC1C, ZIC2, ZNF804A, ZNHIT2, ZW10

Set: PMC5392285-oncotarget-08-17771-s002.xlsx-venn Up regulated-Unnamed 2
Study: PMC5392285
